Set: PPARA human tf ARCHS4 coexpression
Species: Homo sapiens
Database: Enrichr library ARCHS4 TFs Coexp
Set type: genes whose expression correlates most with the named gene across public RNA-seq samples
Resource: http://amp.pharm.mssm.edu/archs4

Genes (299):
SFI1, NOG, ME2, GBP1P1, CTD-2521M24.4, SLC3A1, MLLT3, FAM184B, A1BG, GJD2, ARID3A, PLEKHA3, TFAP4, Z97634.3, MOGAT3, ADAMTSL3, MYLK3, SLC35A3, ZNF419, NPM1P40, PDZD7, HNRNPA1P40, MIA2, SLC25A45, MAVS,
HERC2P8, CICP27, MARVELD3, PGM5P2, TRIM72, RHD, CTD-2299E8.1, GNRHR2, GTF2IP13, KCNJ3, RP11-325O24.5, RNASEH2B, RAD54L2, RP11-473P24.2, SSTR2, WTIP, FAM124A, RP11-503N18.5, ARHGEF26, RP11-484L7.1, GDPGP1, LRRC69, BTBD19, MMAB, HEPACAM,
CSF2RA, PCNX2, TRPM4, DPPA4, TNFSF13B, DNASE1, NDUFV3, DNAJB5P1, OXA1L, SLC36A2, COA8, RP11-10O17.1, PPIAL4G, SPATA17, ZBTB20, NEK8, RP11-179A10.2, CA5A, SUZ12P1, RP11-290O12.1, EMX2, NEDD4, RP5-994D16.11, ZNF70, NIFKP4,
LMOD3, GPR35, PEAK1, PPM1N, FADS3, ZBTB8B, C4orf36, FEM1A, ZSWIM1, PSG2, BCDIN3D, ZNF320, EYA1, PLCE1, WIPF3, ZC2HC1C, ACBD7, ZBTB8A, CD47, WIPF2, DAPK2, KLLN, CHST6, RNF168, AFMID,
RAB12, ZNF397, APOBEC3D, BTBD9, PDE11A, SLC13A5, RP11-820K3.2, ZNF26, SLC2A4, PCDHB1, BTN3A2, AVL9, ZC3H11D, LPIN3, TLCD2, ADAMTS4, SRGAP1, EEF1A1P31, DCUN1D3, ZNF414, MTHFD2P1, RBM22P2, MYO3B, RP11-43P5.1, MARVELD2,
S1PR2, TSLIG1, HLA-DQA1, SCUBE1, ZNF280D, CHST5, ZNF527, SHISA9, RPSAP48, SLC25A16, SSH1, CYP3A5, TTC28, DNMT3A, CDKL1, RP11-24B13.2, RP11-93O17.2, ZNF688, LIPH, SPINK9, ZC3H8, ZNF121, RP11-354K4.1, BDH1, NUGGC,
GTF2IRD2, RILPL1, ZNF268, IBA57, KLHL30, NEDD4L, FLVCR1, TTC39C, PLA2R1, CNOT6L, C2CD3, FBXL17, CMB9-22P13.1, RPGRIP1, ANKS4B, HMGN1P14, SINHCAFP3, TPH1, FOXP1, GPR85, MAST4, SPATA4, HNRNPA1P54, NEGR1, NPFFR1,
AC073055.2, RPS6KA6, SLITRK4, ACOT11, ZNF66, GON4L, RP3-499B10.3, ERCC4, SDC3, KCNJ2, STAG2, PCDH9, KB-1980E6.2, GMFB, NEDD9, TACC2, PLD5, ATAD3C, HOOK3, USP8, LRTM1, CPEB1, BMPR1B, RP5-928E24.4, SCAND2P,
RP11-358L22.2, LYPD4, GPLD1, CTD-2062F14.2, UBTFL9, MAFF, C10orf67, TTC7B, RP11-307A17.2, MS4A10, MPV17L, SLC27A5, ZNF333, HTATSF1P1, AC008686.1, CCNI2, PDGFA, FAM228B, NTNG1, CACNA1D, SULT1A1, RPS3AP46, DPP6, METTL21A, FBXL18,
ITPRIPL1, SLC60A2P1, ARIH1, RPS6KA5, VRK3, MACC1, SCLY, CACNA1A, PGBD4, RP11-113I24.1, SLITRK5, SLC25A48, BPNT1, TIMM50, CNR2, PTGIR, TRIM41, CHST12, CEP43, RSKR, STRIP2, FGF23, GCM1, RP11-229P13.2, YIPF4,
GPM6A, CNNM2, COMMD4, ABC7-42418200C9.1, LCMT2, ZNF445, ZNF264, NEUROD2, TMEM266, RP11-44M6.3, NABP1, STARD9, PRRG3, RP11-154D6.2, ZNHIT1, SCIN, ALG14, KLHL34, RP11-617J18.1, RP4-569D19.5, CXCL14, DOCK7, OSBPL6, KCNJ15, DMAC2L,
ZNF891, AP1M1, AC006509.7, KIN, CLIP1, SLC9A4, LRAT, RP13-93L13.2, RP11-451G4.2, SLC35E3, SHOX, RIC8B, MIXL1, SIX3, LRRC37A, MAB21L3, PPIL6, ZNF562, RP11-111M22.2, HERC2P5, AC073065.3, MIX23, RSRC1, RNF122
